muscle pioneer
Danio rerio, Alliance of Genome Resources curated wild-type expression

Cells that develop from adaxial cells  that express engrailed and do not migrate completely to the lateral surface of the myotome, and instead extend from the notochord to the lateral surface of the somite, at the level of the future horizontal myoseptum.

Identifier: ZFA:0001086
Synonyms: muscle pioneers; non migratory adaxial cells
Parent terms: is a muscle cell; part of somite
Child terms with annotated genes: muscle pioneer somite 22 (1); muscle pioneer somite 6 (1); muscle pioneer somite 4 (1); muscle pioneer somite 21 (1); muscle pioneer somite 5 (1)
Aspect: zebrafish anatomy

Genes expressed here (52):
- myh7ba (myosin, heavy chain 7B, cardiac muscle, beta a): (Hatching:Long-pec, RNA in situ) PMID:21880783; (Pharyngula:Prim-5, RNA in situ) PMID:21880783
- pitx3 (paired-like homeodomain 3): (Pharyngula:Prim-5, RNA in situ) PMID:15728669
- plp2b (proteolipid protein 2b): (Segmentation:26+ somites, RNA in situ); (Segmentation:20-25 somites, RNA in situ); 1 more
- smyhc1 (slow myosin heavy chain 1): (Segmentation:26+ somites, RNA in situ) PMID:15830374; (Pharyngula:Prim-5, RNA in situ) PMID:18480160
- prdm15 (PR domain containing 15): (Segmentation:26+ somites, RNA in situ) PMID:18231586; (Hatching:Long-pec, RNA in situ) PMID:18231586; 1 more
- ptf1a (pancreas associated transcription factor 1a): (Segmentation:26+ somites, RNA in situ); (Segmentation:20-25 somites, RNA in situ); 1 more
- cxcl12a (C-X-C motif chemokine ligand 12a): (Hatching:Long-pec, RNA in situ) PMID:27640326
- actn2b (actinin, alpha 2b): (Pharyngula:Prim-5, RNA in situ) PMID:19842183
- mir499a (microRNA 499a): (Hatching:Long-pec, RNA in situ) PMID:21880783; (Pharyngula:Prim-5, RNA in situ) PMID:21880783
- hhatlb (hedgehog acyltransferase like, b): (Segmentation:26+ somites, RNA in situ); (Segmentation:20-25 somites, RNA in situ); 1 more
- ppdpfa (pancreatic progenitor cell differentiation and proliferation factor a): (Segmentation:26+ somites, RNA in situ); (Segmentation:20-25 somites, RNA in situ); 1 more
- trim55b (tripartite motif containing 55b): (Segmentation:14-19 somites, RNA in situ)
- hnmt (histamine N-methyltransferase): (Segmentation:26+ somites, RNA in situ); (Segmentation:14-19 somites, RNA in situ); 2 more
- ccn1l1 (cellular communication network factor 1, like 1): (Segmentation:20-25 somites, RNA in situ); (Segmentation:14-19 somites, RNA in situ); 2 more
- mustn1b (musculoskeletal, embryonic nuclear protein 1b): (Pharyngula:Prim-5, RNA in situ) PMID:27565701
- ptch2 (patched 2): (Segmentation:20-25 somites, RNA in situ) PMID:10642786; (Segmentation:14-19 somites, RNA in situ) PMID:10642786
- wfs1a (Wolfram syndrome 1a (wolframin)): (Pharyngula:Prim-5, RNA in situ) PMID:35325133
- xpo4 (exportin 4): (Segmentation:20-25 somites, RNA in situ); (Pharyngula:Prim-5, RNA in situ); 1 more
- efemp2a (EGF-like fibulin extracellular matrix protein 2a): (Pharyngula:Prim-5, RNA in situ); (Segmentation:26+ somites, RNA in situ); 1 more
- en1a (engrailed homeobox 1a): (Segmentation:26+ somites, RNA in situ); (Segmentation:26+ somites, RNA in situ) PMID:22609552; 12 more
- mcf2la (mcf.2 cell line derived transforming sequence-like a): (Pharyngula:Prim-5, RNA in situ) PMID:23159952; (Segmentation:14-19 somites, RNA in situ) PMID:23159952
- ccdc80l1 (coiled-coil domain containing 80 like 1): (Segmentation:10-13 somites, RNA in situ) PMID:22384085
- en1b (engrailed homeobox 1b): (Segmentation:20-25 somites, RNA in situ); (Segmentation:26+ somites, RNA in situ); 5 more
- prox1a (prospero homeobox 1a): (Pharyngula:Prim-25, immunohistochemistry) PMID:19216761; (Pharyngula:Prim-5, immunohistochemistry) PMID:19216761; 6 more
- actn3a (actinin alpha 3a): (Pharyngula:Prim-5, RNA in situ) PMID:19842183
- tpm2 (tropomyosin 2 (beta)): (Segmentation:20-25 somites, RNA in situ); (Pharyngula:Prim-5, RNA in situ); 1 more
- esrra (estrogen related receptor alpha): (Segmentation:26+ somites, RNA in situ); (Segmentation:20-25 somites, RNA in situ); 2 more
- notum2 (notum pectinacetylesterase 2): (Pharyngula:Prim-5, RNA in situ) PMID:23365253
- optc (opticin): (Segmentation:26+ somites, RNA in situ); (Segmentation:20-25 somites, RNA in situ); 2 more
- alcama (activated leukocyte cell adhesion molecule a): (Pharyngula:Prim-5, immunohistochemistry) PMID:16750657; (Pharyngula:Prim-5, RNA in situ) PMID:16750657
- fabp3 (fatty acid binding protein 3, muscle and heart): (Segmentation:20-25 somites, RNA in situ); (Segmentation:26+ somites, RNA in situ); 2 more
- tnnt2c (troponin T2c, cardiac): (Hatching:Long-pec, RNA in situ) PMID:12761854; (Pharyngula:High-pec, RNA in situ) PMID:12761854; 1 more
- itga5 (integrin subunit alpha 5): (Segmentation:14-19 somites, RNA in situ); (Segmentation:26+ somites, RNA in situ); 3 more
- actn3b (actinin alpha 3b): (Pharyngula:Prim-5, RNA in situ) PMID:19842183
- hspb9l (heat shock protein, alpha-crystallin-related, b9-like): (Pharyngula:Prim-5, RNA in situ) PMID:22205996
- ntn1a (netrin 1a): (Pharyngula:Prim-25, RNA in situ) PMID:29417095; (Pharyngula:Prim-15, RNA in situ) PMID:21828101; 2 more
- rock2b (rho-associated, coiled-coil containing protein kinase 2b): (Segmentation:20-25 somites, RNA in situ); (Pharyngula:Prim-5, RNA in situ); 2 more
- myf6 (myogenic factor 6): (Segmentation:10-13 somites, RNA in situ) PMID:17638597
- clstn1 (calsyntenin 1): (Segmentation:14-19 somites, RNA in situ)
- atp2b1a (ATPase plasma membrane Ca2+ transporting 1a): (Segmentation:26+ somites, RNA in situ); (Pharyngula:Prim-5, RNA in situ); 1 more
- hhip (hedgehog interacting protein): (Pharyngula:Prim-5, RNA in situ) PMID:16765934
- ppargc1a (peroxisome proliferator-activated receptor gamma, coactivator 1 alpha): (Pharyngula:Prim-5, RNA in situ); (Segmentation:26+ somites, RNA in situ); 1 more
- rras2 (RAS related 2): (Pharyngula:Prim-5, RNA in situ); (Segmentation:20-25 somites, RNA in situ); 1 more
- cdc42ep3 (CDC42 effector protein 3): (Segmentation:26+ somites, RNA in situ); (Segmentation:14-19 somites, RNA in situ); 2 more
- thbs1b (thrombospondin 1b): (Pharyngula:Prim-5, RNA in situ); (Segmentation:20-25 somites, RNA in situ); 1 more
- wnt11f2 (wnt 11, family member 2): (Segmentation:20-25 somites, RNA in situ); (Pharyngula:Prim-5, RNA in situ); 1 more
- en2a (engrailed homeobox 2a): (Segmentation:20-25 somites, RNA in situ) PMID:29624170; (Segmentation:20-25 somites, RNA in situ); 15 more
- jun (Jun proto-oncogene, AP-1 transcription factor subunit): (Segmentation:20-25 somites, RNA in situ); (Segmentation:26+ somites, RNA in situ); 1 more
- flnca (filamin C, gamma a (actin binding protein 280)): (Pharyngula:Prim-15, RNA in situ) PMID:22706277; (Segmentation:26+ somites, RNA in situ) PMID:22706277
- caspb (caspase b): (Hatching:Long-pec, RNA in situ) PMID:29791492
- tnnc1b (troponin C type 1b (slow)): (Pharyngula:Prim-5, RNA in situ) PMID:19842183; (Pharyngula:Prim-5, RNA in situ); 2 more
- ryr3 (ryanodine receptor 3): (Segmentation:10-13 somites, RNA in situ) PMID:16249237

Further genes annotated to more specific terms (1):
plce1
